acute necrotizing pancreatitis
Xenopus tropicalis, Alliance of Genome Resources disease annotations

An acute pancreatitis that is characterized by one or more areas of necrosis in the pancreas with varying degree of involvement of the surrounding tissues or organ systems.

Identifier: DOID:0080998
Synonyms: necrotizing pancreatitis
Parent terms: is a acute pancreatitis
Evidence codes: IEA electronic annotation

Associated genes (33):
- il1b (interleukin 1 beta): marker via orthology, IEA based on Il1b (Rno)
- arg1 (arginase 1): implicated via orthology, IEA based on Arg1 (Rno)
- birc5 (baculoviral IAP repeat containing 5): marker via orthology, IEA based on Birc5 (Rno)
- serpinf2 (serpin peptidase inhibitor, clade F (alpha-2 antiplasmin, pigment epithelium derived factor), member 2): implicated via orthology, IEA based on Serpinf2 (Rno)
- LOC100494903 (intercellular adhesion molecule 5): marker via orthology, IEA based on Icam1 (Rno)
- cxcl8a.2 (C-X-C motif chemokine ligand 8a gene 2): marker via orthology, IEA based on Cxcl2 (Rno)
- mif (macrophage migration inhibitory factor): implicated via orthology, IEA based on Mif (Rno)
- rela (RELA proto-oncogene, NF-kB subunit): marker via orthology, IEA based on Rela (Rno)
- LOC100485927 (toll-like receptor 2 type-2): marker via orthology, IEA based on Tlr2 (Rno)
- calcb (calcitonin-related polypeptide beta): implicated via orthology, IEA based on Calca (Rno)
- becn1 (beclin 1, autophagy related): marker via orthology, IEA based on Becn1 (Rno)
- casp3.2 (caspase 3, gene 2): marker via orthology, IEA based on Casp3 (Rno)
- selp (selectin P): implicated via orthology, IEA based on Selp (Rno)
- adcyap1 (adenylate cyclase activating polypeptide 1 (pituitary)): implicated via orthology, IEA based on Adcyap1 (Rno)
- mmp2 (matrix metallopeptidase 2): marker via orthology, IEA based on Mmp2 (Rno)
- ctsb (cathepsin B): marker via orthology, IEA based on Ctsb (Rno)
- cd59 (CD59 molecule (CD59 blood group)): marker via orthology, IEA based on Cd59b (Rno)
- tacr1 (tachykinin receptor 1): marker via orthology, IEA based on Tacr1 (Rno)
- tbxas1 (thromboxane A synthase 1): implicated via orthology, IEA based on Tbxas1 (Rno)
- LOC100494743 (intercellular adhesion molecule 5): marker via orthology, IEA based on Icam1 (Rno)
- tlr2 (toll like receptor 2): marker via orthology, IEA based on Tlr2 (Rno)
- btg2 (BTG family member 2): marker via orthology, IEA based on Btg2 (Rno)
- nfkbia (NFKB inhibitor alpha): marker via orthology, IEA based on Nfkbia (Rno)
- nos2 (nitric oxide synthase 2): marker via orthology, IEA based on Nos2 (Rno)
- LOC105946938 (interleukin-1 beta-like): marker via orthology, IEA based on Il1b (Rno)
- serpine1 (serpin peptidase inhibitor, clade E (nexin, plasminogen activator inhibitor type 1), member 1): marker via orthology, IEA based on Serpine1 (Rno); IEA based on SERPINE1 (Hsa)
- pdx1 (pancreatic and duodenal homeobox 1): marker via orthology, IEA based on Pdx1 (Rno)
- cxcl8b.2 (C-X-C motif chemokine ligand 8b gene 2): marker via orthology, IEA based on Cxcl2 (Rno)
- cxcl2 (C-X-C motif chemokine ligand 2): marker via orthology, IEA based on Cxcl1 (Rno)
- tlr9 (toll like receptor 9): marker via orthology, IEA based on Tlr9 (Rno)
- il6 (interleukin 6): implicated via orthology, IEA based on Il6 (Rno)
- LOC108644500 (intercellular adhesion molecule 3): marker via orthology, IEA based on Icam1 (Rno)
- nos1 (nitric oxide synthase 1): implicated via orthology, IEA based on Nos1 (Rno)
